# SLFN11

Organism: Homo sapiens
Source: miEAA, NPInter mature

microRNAs (3):
hsa-miR-340-5p, hsa-miR-125a-3p, hsa-miR-410-3p
